Organism: Xenopus laevis
Source: Xenbase phenotype annotations

Genes whose perturbation gives this phenotype (2):
- fermt2.L (FERM domain containing kindlin 2 L homeolog): morpholino injection PMID:33999995
- fermt2.S (FERM domain containing kindlin 2 S homeolog): morpholino injection PMID:33999995

Phenotype: abnormal development of cardiovascular system
An abnormal development of the cardiovascular system.
Identifier: XPO:0132092
